Module: M15.62
Species: Homo sapiens
Database: BloodGen3 blood transcription modules
Module aggregate: A32
Method: co-expression across 16 blood transcriptome conditions

Genes (25):
ACP6, AIG1, ARL5B, ATG2B, CTNNBIP1, CTSK, FAM199X, IFFO1, KCTD3, KGD4, LOC134145, MACIR, MIEN1, OCRL, PEX13, R3HDM2, RABGEF1, SCN7A, SLC38A6, STRADA, TOP3A, TRMT1L, ZNF137P, ZNF333, ZNF354A
